Ephrin A reverse signaling
Rattus norvegicus, NCI-Nature Pathway Interaction Database, Enrichment Map gene sets

Note: members projected from human orthologs

Genes (2):
Fyn, Efna5
